Disease: multisystem proteinopathy
Species: Caenorhabditis elegans
Database: Alliance of Genome Resources disease annotations
Description: A motor neuron disease that has material basis in some inheritance and affects muscle, bone, and the nervous system.
Identifier: DOID:070355
Parent terms: is a motor neuron disease
Evidence codes: IEA electronic annotation

Associated genes (1):
- yars-1 (Tyrosine--tRNA ligase): implicated via orthology, IEA based on TYS1 (Sce)
